# alprazolam

Organism: Homo sapiens
Source: DSigDB
Evidence: approved drug, ChEMBL activity

Targets (7):
- BRD2 (bromodomain containing 2)
- BRD3 (bromodomain containing 3)
- BRD4 (bromodomain containing 4)
- BRDT (bromodomain testis associated)
- CREBBP (CREB binding lysine acetyltransferase)
- HPGD (15-hydroxyprostaglandin dehydrogenase): Potency 15848.9 nM
- PBRM1 (polybromo 1)
